Zea mays: curated Gene Ontology annotations (part 3 of 4)
Source: UniProt-GOA
Evidence codes: EXP inferred from experiment; IC inferred by curator; IDA direct assay; IEP expression pattern; IGI genetic interaction; IMP mutant phenotype; IPI physical interaction; ISS sequence or structural similarity; NAS non-traceable author statement; ND no data; RCA reviewed computational analysis; TAS traceable author statement

cellular detoxification of aldehyde (biological process, GO:0110095)
- AMADH2: involved in, IDA PMID:23408433
- AMADH1B: involved in, IDA PMID:23408433
- AMADH1A: involved in, IDA PMID:23408433

cellular response to nitrogen starvation (biological process, GO:0006995)
- Q9ZQW0: involved in, IEP PMID:9628026
- IRL: NOT involved in, TAS PMID:8597660

cellular response to phosphate starvation (biological process, GO:0016036)
- IRL: NOT involved in, TAS PMID:8597660

cellular response to sulfur starvation (biological process, GO:0010438)
- IRL: involved in, IEP PMID:8597660

chloroplast RNA processing (biological process, GO:0031425)
- PPR5: involved in, IMP PMID:18591259

chloroplast mRNA modification (biological process, GO:1900871)
- ORRM1 (Organelle RRM domain-containing protein 1, chloroplastic): involved in, IMP PMID:23487777

chloroplast organization (biological process, GO:0009658)
- RH3B: involved in, IMP PMID:22576849
- RH3A: involved in, ISS
- TAB2 (Protein TAB2 homolog, chloroplastic): involved in, IMP PMID:25725436

chorismate metabolic process (biological process, GO:0046417)
- CM2: involved in, IDA PMID:21976020

circadian regulation of gene expression (biological process, GO:0032922)
- PER2 (Peroxidase 2): involved in, ISS

circadian rhythm (biological process, GO:0007623)
- LOX11: NOT involved in, IEP PMID:17005920
- LOX10: involved in, IEP PMID:17005920; involved in, TAS PMID:17922288
- CAT3: involved in, TAS PMID:9214588

cold acclimation (biological process, GO:0009631)
- CAT1: involved in, IMP PMID:12223775
- gor1: involved in, TAS PMID:12223775
- Q84LB4 (Cold acclimation protein COR413-PM1): NOT involved in, IEP PMID:12746512
- Q84LB3 (Truncated cold acclimation protein COR413-TM1): NOT involved in, IEP PMID:12746512
- CAT3: involved in, IMP PMID:12223775

cuticle development (biological process, GO:0042335)
- EREB46: acts upstream of positive effect, IMP PMID:35696901

cytidine to uridine editing (biological process, GO:0016554)
- ORRM1: involved in, IMP PMID:23487777

cytokinin metabolic process (biological process, GO:0009690)
- CISZOG1: involved in, TAS PMID:11331778

cytokinin-activated signaling pathway (biological process, GO:0009736)
- Q9ZQW0: involved in, TAS PMID:9628026; involved in, TAS PMID:10608665
- ZmHK3a: involved in, IDA PMID:15064375
- ZmHK1: involved in, IDA PMID:15064375
- ZmHK2: involved in, IDA PMID:15064375
- ZmHK3b: NOT involved in, IDA PMID:15064375

defense response (biological process, GO:0006952)
- HIR3 (Band 7 domain-containing protein): involved in, IMP PMID:10862763

defense response to fungus (biological process, GO:0050832)
- LOC100192117: involved in, IDA PMID:18944208; involved in, IDA PMID:19682768; involved in, IMP PMID:19682768
- KWL1: involved in, IMP PMID:30651637
- TPS21: involved in, IEP PMID:28931629
- Q9AXG8: involved in, IMP PMID:19132874
- EDS: involved in, IEP PMID:29570233
- TPS11: involved in, IEP PMID:28931629
- Zlp (Zeamatin): acts upstream of or within positive effect, IDA PMID:7846159
- CHIA: involved in, IDA PMID:1551872
- Hm1: involved in, IDA PMID:9465077; involved in, IDA PMID:16668492; involved in, IDA PMID:1359642
- PER1: involved in, IEP PMID:18944174
- Hm2: involved in, IDA PMID:9465077
- PR10.1: involved in, IDA PMID:19682768; involved in, IMP PMID:19682768
- GlxI: involved in, IDA PMID:18943070
- TPS6: involved in, IEP PMID:28931629
- LOC103634525: involved in, IDA PMID:19682768; involved in, IMP PMID:19682768
- TPS1: involved in, IEP PMID:26620527

defense response to insect (biological process, GO:0002213)
- TPS23: involved in, IDA PMID:29151152; involved in, IDA PMID:28428873

defense response to nematode (biological process, GO:0002215)
- Q9AXG8: involved in, IMP PMID:18052887

defense response to virus (biological process, GO:0051607)
- C0PAV8: involved in, ISS
- eIF4E1: involved in, ISS

detection of symbiotic fungus (biological process, GO:0009603)
- WAK17: involved in, IMP PMID:36577386
- BAK6: involved in, IMP PMID:36577386

diterpene phytoalexin biosynthetic process (biological process, GO:0051502)
- CYP71Z16: involved in, IDA PMID:29475898
- KSL4: involved in, IDA PMID:29475898
- CPPS2: involved in, IDA PMID:29475898
- CYP71Z18: involved in, IDA PMID:26471326

diterpenoid biosynthetic process (biological process, GO:0016102)
- AN1: involved in, IDA PMID:16307364
- TPS2: involved in, IDA PMID:27662898
- CPPS2: involved in, IDA PMID:16307364
- TPS1: involved in, IDA PMID:26620527

electron transport chain (biological process, GO:0022900)
- Q41736: involved in, IDA PMID:11724563
- FDX1: involved in, IDA PMID:11724563
- L-FNRI: involved in, IDA PMID:11724563
- FDX3: involved in, IDA PMID:11724563

embryo development ending in seed dormancy (biological process, GO:0009793)
- DEK1: involved in, ISS
- PPR8522 (PROP1-like PPR domain-containing protein): involved in, IMP PMID:22945943

endoplasmic reticulum calcium ion homeostasis (biological process, GO:0032469)
- CRT1: involved in, IMP PMID:11457960

endosperm development (biological process, GO:0009960)
- SE1 (Protein SUGARY ENHANCER 1): involved in, IMP PMID:31548423

ent-kaurene biosynthetic process (biological process, GO:0033332)
- TPS1: involved in, IDA PMID:26620527

farnesol biosynthetic process (biological process, GO:0006715)
- TPS1: involved in, IDA PMID:12481088

farnesyl diphosphate catabolic process (biological process, GO:0045339)
- TPS23: involved in, IDA PMID:28428873

floral meristem determinacy (biological process, GO:0010582)
- GIF1: involved in, IMP PMID:29437990

flower development (biological process, GO:0009908)
- FEA2 (Leucine-rich repeat receptor-like protein FASCIATED EAR2): involved in, IMP PMID:11641280

gene silencing by siRNA-directed DNA methylation (biological process, GO:0080188)
- mop1 (RNA-dependent RNA polymerase): involved in, IMP (part of transposable element silencing by siRNA-mediated heterochromatin formation) PMID:19936292

geraniol biosynthetic process (biological process, GO:1903448)
- TPS1: involved in, IDA PMID:12481088

gibberellin biosynthetic process (biological process, GO:0009686)
- AN1: involved in, IMP PMID:16307364
- CPPS2: involved in, IMP PMID:16307364

glycerol transmembrane transport (biological process, GO:0015793)
- NIP1-1 (Aquaporin NIP1-1): involved in, RCA PMID:11244102

glycoprotein biosynthetic process (biological process, GO:0009101)
- CISZOG1: involved in, IDA PMID:12644686
- CISZOG2: involved in, IDA PMID:12644686

green leaf volatile biosynthetic process (biological process, GO:0010597)
- LOX11: involved in, TAS PMID:17005920
- LOX10: involved in, TAS PMID:17005920

homologous chromosome pairing at meiosis (biological process, GO:0007129)
- PHS1 (Protein POOR HOMOLOGOUS SYNAPSIS 1): involved in, IMP PMID:19918061

host-mediated perturbation of symbiont process (biological process, GO:0051851)
- KWL1: involved in, IDA PMID:30651637

innate immune response (biological process, GO:0045087)
- WAK17: involved in, IMP PMID:36577386
- BAK6: involved in, IMP PMID:36577386

jasmonic acid biosynthetic process (biological process, GO:0009695)
- LOX11: NOT involved in, TAS PMID:17005920
- LOX10: NOT involved in, TAS PMID:17005920

leaf development (biological process, GO:0048366)
- GRF1: involved in, IMP PMID:26036253
- GRF10: involved in, IMP PMID:24854713
- GIF1: involved in, IMP PMID:29437990
- TIP1-1: involved in, IEP PMID:9701570

lignin biosynthetic process (biological process, GO:0009809)
- COMT: involved in, IMP PMID:16941210
- CCR (cinnamoyl-CoA reductase): involved in, IMP PMID:21493812
- CAD: involved in, IMP PMID:9675900
- SBP1: involved in, TAS PMID:9501141

long-chain fatty acid catabolic process (biological process, GO:0042758)
- LOX6: involved in, IDA PMID:17922288

mRNA stabilization (biological process, GO:0048255)
- PPR10: involved in, IMP PMID:19424177

maintenance of meristem identity (biological process, GO:0010074)
- VP8 (Probable glutamate carboxypeptidase VP8): involved in, IMP PMID:18203869

meiotic cell cycle (biological process, GO:0051321)
- AM1 (Protein AMEIOTIC 1): involved in, IMP PMID:19204280

meiotic sister chromatid segregation (biological process, GO:0045144)
- SGO1 (Shugoshin-1): involved in, IMP PMID:15916952

mesenchyme migration (biological process, GO:0090131)
- B4G1E1 (Actin-1): involved in, ISS

mitochondrial DNA metabolic process (biological process, GO:0032042)
- LON1 (Lon protease homolog 2, peroxisomal): involved in, IDA PMID:9620272; involved in, IGI with UniProtKB:P36775 PMID:9620272

mitochondrial coenzyme A transmembrane transport (biological process, GO:1990559)
- COAC2: involved in, IGI with UniProtKB:P38702 PMID:23590975
- COAC1: involved in, IGI with UniProtKB:P38702 PMID:23590975

monoatomic anion transport (biological process, GO:0006820)
- POR1: involved in, IDA PMID:16664537

monoterpene biosynthetic process (biological process, GO:0043693)
- TPS2: involved in, IDA PMID:27662898

morphogenesis of a branching structure (biological process, GO:0001763)
- TAC1 (Protein TILLER ANGLE CONTROL 1): involved in, IMP PMID:21687735

myo-inositol hexakisphosphate biosynthetic process (biological process, GO:0010264)
- ITPK1: involved in, IMP PMID:12586875
- MIK: involved in, IMP PMID:15918884

negative regulation of DNA recombination (biological process, GO:0045910)
- WHY1: involved in, IMP PMID:18676978

negative regulation of DNA-templated transcription (biological process, GO:0045892)
- SIR: involved in, ISS; involved in, IDA PMID:11997391
- MYB42: involved in, IDA PMID:16941210
- MYB31: involved in, IDA PMID:16941210

negative regulation of catalytic activity (biological process, GO:0043086)
- O82423: involved in, IDA PMID:9756901
- O82424: involved in, IDA PMID:9756901

negative regulation of cell population proliferation (biological process, GO:0008285)
- CNR1 (Cell number regulator 1): involved in, IMP PMID:20400678
- CNR2 (Cell number regulator 2): involved in, IMP PMID:20400678

nitrate assimilation (biological process, GO:0042128)
- NNR1: involved in, IDA PMID:2189408; involved in, IMP PMID:8188655

nitrogen utilization (biological process, GO:0019740)
- DAO: involved in, ISS

nuclear migration (biological process, GO:0007097)
- PRO4: involved in, IDA PMID:9634586
- PRO2: involved in, IDA PMID:9581573
- PRO3: involved in, IDA PMID:9581573
- PRO1: involved in, IDA PMID:9634586
- PRO5: involved in, IMP PMID:11485551

nucleoside triphosphate biosynthetic process (biological process, GO:0009142)
- ndpk1: involved in, IDA PMID:25679041

oxylipin biosynthetic process (biological process, GO:0031408)
- LOX10: involved in, IC PMID:17922288

phenylpropanoid biosynthetic process (biological process, GO:0009699)
- PAL1: involved in, TAS PMID:9008393

phospholipase C-inhibiting G protein-coupled receptor signaling pathway (biological process, GO:0030845)
- PRO1: involved in, IDA PMID:10760246
- PRO5: involved in, IDA PMID:10760246

phosphorelay signal transduction system (biological process, GO:0000160)
- ZmRR8: involved in, IDA PMID:12856940
- Q9ZQW0: involved in, IDA PMID:12856940; involved in, IDA PMID:10608665
- ZmRR4: involved in, IDA PMID:12856940
- ZmHP2: involved in, IDA PMID:12856940; involved in, IDA PMID:10608665
- ZmRR2: involved in, IDA PMID:10608665
- ZmRR9: involved in, IDA PMID:12856940
- ZmHP1: involved in, IDA PMID:12856940

photosynthesis (biological process, GO:0015979)
- Q41736: involved in, IC PMID:10889253
- FDX2: involved in, TAS PMID:18632977
- FDX5: involved in, TAS PMID:18632977
- FDX1: involved in, TAS PMID:18632977
- L-FNRI: involved in, IC PMID:10889253

photosystem I assembly (biological process, GO:0048564)
- PYG7 (Tetratricopeptide repeat domain-containing protein PYG7, chloroplastic): involved in, IMP PMID:28522455
- PSA2: involved in, IDA PMID:25228689
- TAB2: involved in, IMP PMID:25725436
- PSA3 (Photosystem I assembly factor PSA3, chloroplastic): involved in, IMP PMID:28522455

phyllotactic patterning (biological process, GO:0060771)
- TAC1: involved in, IMP PMID:21687735

plant epidermal cell fate specification (biological process, GO:0090628)
- DEK1: involved in, ISS

plant-type cell wall loosening (biological process, GO:0009828)
- EXPB10 (Expansin-B10): involved in, ISS
- EXPB11 (Expansin-B11): involved in, ISS
- EXPB1 (Expansin-B1): involved in, IDA PMID:9177257; involved in, IDA PMID:12913162; involved in, ISS
- EXPB9 (Expansin-B9): involved in, IDA PMID:12913162; involved in, IDA PMID:9177257

plant-type cell wall organization or biogenesis (biological process, GO:0071669)
- EXPB1: involved in, IDA PMID:9177257; involved in, IDA PMID:12913162
- EXPB9: involved in, IDA PMID:12913162; involved in, IDA PMID:9177257

plasmodesmata-mediated intercellular transport (biological process, GO:0010497)
- KN-1: involved in, IMP PMID:17965274

plastid chromosome packaging (biological process, GO:1900160)
- SIR: involved in, IDA PMID:11997391

pollen development (biological process, GO:0009555)
- PRO4: involved in, TAS PMID:9634586

pollen tube development (biological process, GO:0048868)
- APT1 (Protein ABERRANT POLLEN TRANSMISSION 1): involved in, IMP PMID:16299389

pollen tube growth (biological process, GO:0009860)
- PRO4: involved in, TAS PMID:9634586

polyamine catabolic process (biological process, GO:0006598)
- MPAO1: involved in, IDA PMID:16331971

positive regulation of DNA-templated transcription (biological process, GO:0045893)
- MYB69: involved in, IDA PMID:35640133
- GRF1: involved in, IDA PMID:26036253
- GIF1: involved in, IDA PMID:29437990
- EREB46: involved in, IDA PMID:35696901

positive regulation of cell cycle (biological process, GO:0045787)
- B4FQV3 (Protein SGT1 homolog): involved in, IMP PMID:25888589

positive regulation of gene expression (biological process, GO:0010628)
- B4G1E1: involved in, ISS (has input UniProtKB:E1C3A6)

positive regulation of leaf development (biological process, GO:1905623)
- LG2 (Transcription factor LG2): involved in, IMP PMID:9490265

positive regulation of plant-type hypersensitive response (biological process, GO:0034052)
- WAK17: involved in, IMP PMID:36577386
- BAK6: involved in, IMP PMID:36577386

positive regulation of response to water deprivation (biological process, GO:1902584)
- EREB46: involved in, IMP PMID:35696901

positive regulation of translation (biological process, GO:0045727)
- CRP1: involved in, IMP PMID:8039510
- ATP4: involved in, IMP PMID:22708543; involved in, IMP PMID:23735295

positive regulation of wax biosynthetic process (biological process, GO:1904278)
- EREB46: involved in, IMP PMID:35696901

protein arginylation (biological process, GO:0016598)
- PAL1: involved in, IDA PMID:16657749; involved in, IC PMID:9008393

protein complex oligomerization (biological process, GO:0051259)
- PRO1: involved in, IDA

protein folding (biological process, GO:0006457)
- CRT1: involved in, TAS PMID:17882422; involved in, TAS PMID:10504570
- PDIL5-1 (Thioredoxin domain-containing protein): involved in, TAS PMID:15684019
- CRH: involved in, TAS PMID:8522179
- CPN60I: involved in, TAS PMID:1973526
- BSD2: involved in, IMP PMID:10330470; involved in, IMP PMID:12239405

protein heterotetramerization (biological process, GO:0051290)
- PIP1-1: involved in, TAS PMID:17636130
- PIP1-6: involved in, TAS PMID:17636130
- PIP1-2: involved in, TAS PMID:17636130
- PIP2-1: involved in, TAS PMID:17636130
- PIP2-5: involved in, TAS PMID:17636130

protein hexamerization (biological process, GO:0034214)
- ndpk1: involved in, IDA PMID:25679041

protein homotetramerization (biological process, GO:0051289)
- PIP1-1: involved in, TAS PMID:17636130
- PDS1: involved in, ISS
- PIP1-6: involved in, TAS PMID:17636130
- PIP1-2: involved in, TAS PMID:17636130
- PIP2-1: involved in, TAS PMID:17636130
- PIP2-5: involved in, TAS PMID:17636130

protein import into chloroplast thylakoid membrane (biological process, GO:0045038)
- TATA: involved in, IMP PMID:10525534
- TATB: involved in, IDA PMID:10402459; involved in, IMP PMID:9367960

protein transport by the Tat complex (biological process, GO:0043953)
- TATA: involved in, IMP PMID:10525534
- TATB: involved in, IDA PMID:9367960; involved in, IDA PMID:10402459

protein-containing complex assembly (biological process, GO:0065003)
- CNX: involved in, TAS PMID:8522179

purine nucleotide-sugar transmembrane transport (biological process, GO:0090480)
- BT1: involved in, IDA PMID:17562699

pyruvate decarboxylation to acetyl-CoA (biological process, GO:0006086)
- Q9ZQY0: involved in, TAS PMID:9952460
- Q9ZQY2: involved in, TAS PMID:9952460

rRNA processing (biological process, GO:0006364)
- ERA1 (GTPase ERA1, chloroplastic): involved in, IMP PMID:25725436

regulation of DNA-templated transcription (biological process, GO:0006355)
- MNB1B: involved in, TAS PMID:8340424
- MNB1A: involved in, TAS PMID:8340424

regulation of actin cytoskeleton organization (biological process, GO:0032956)
- PRO4: involved in, TAS PMID:9634586
- PRO2: involved in, TAS PMID:9581573
- PRO3: involved in, TAS PMID:9581573
- PRO1: involved in, TAS PMID:9581573
- PRO5: involved in, TAS PMID:11485551

regulation of adaxial/abaxial pattern formation (biological process, GO:2000011)
- DEK1: involved in, ISS

regulation of auxin polar transport (biological process, GO:2000012)
- LA1 (Protein LAZY 1): involved in, IMP PMID:24089437

regulation of cell growth (biological process, GO:0001558)
- DEK1: involved in, ISS

regulation of cell population proliferation (biological process, GO:0042127)
- DEK1: involved in, ISS

regulation of circadian rhythm (biological process, GO:0042752)
- PER2: involved in, ISS

regulation of cytokinin-activated signaling pathway (biological process, GO:0080036)
- CISZOG1: involved in, TAS PMID:15064375
- CISZOG2: involved in, TAS PMID:15064375

regulation of defense response (biological process, GO:0031347)
- TPS2: involved in, IEP PMID:27662898; involved in, IEP PMID:26378100
- TPS3: involved in, IEP PMID:26378100

regulation of endosperm development (biological process, GO:2000014)
- HMGIY2: involved in, IEP PMID:10864924
- DEK1: involved in, ISS

regulation of gene expression (biological process, GO:0010468)
- MURE (UDP-N-acetylmuramoyl-L-alanyl-D-glutamate--2,6-diaminopimelate ligase MurE homolog, chloroplastic): involved in, IMP PMID:24246379
- GRF2: involved in, TAS PMID:7846163
- PRIN2 (Protein PLASTID REDOX INSENSITIVE 2, chloroplastic): involved in, IMP PMID:24246379
- GBF1: involved in, TAS PMID:7846163
- PPR8522: involved in, IMP PMID:22945943
- PTAC12: involved in, IMP PMID:24246379
- GRF1: involved in, TAS PMID:7846163

regulation of hormone levels (biological process, GO:0010817)
- CISZOG1: involved in, TAS PMID:12644686

regulation of leaf development (biological process, GO:2000024)
- DEK1: involved in, ISS

regulation of lignin biosynthetic process (biological process, GO:1901141)
- MYB69: acts upstream of negative effect, IMP PMID:35640133
- MYB42: acts upstream of negative effect, IMP PMID:16941210
- MYB31: acts upstream of negative effect, IMP PMID:16941210

regulation of meristem development (biological process, GO:0048509)
- FEA2: involved in, IMP PMID:11641280

regulation of meristem structural organization (biological process, GO:0009934)
- DEK1: involved in, ISS

regulation of response to osmotic stress (biological process, GO:0047484)
- MKK3 (mitogen-activated protein kinase kinase): involved in, IDA PMID:22835533

regulation of response to water deprivation (biological process, GO:2000070)
- B6TGM8: involved in, IMP PMID:23469147

regulation of secondary shoot formation (biological process, GO:2000032)
- RA3: involved in, IMP PMID:16688177

regulation of seed maturation (biological process, GO:2000034)
- VP8: involved in, IMP PMID:18203869

regulation of translation (biological process, GO:0006417)
- CPS1 (Cysteine--tRNA ligase CPS1, chloroplastic/mitochondrial): involved in, IMP PMID:12271069

response to abscisic acid (biological process, GO:0009737)
- CAT1: involved in, TAS PMID:17314079
- LOC100192117: involved in, IEP PMID:19682768
- TPS7: involved in, IEP PMID:27421723
- SODA.2 (Superoxide dismutase [Mn] 3.3, mitochondrial): involved in, IEP PMID:12232316
- LOX11: involved in, IEP PMID:17005920; involved in, TAS PMID:17922288
- SODA.4: NOT involved in, IEP PMID:12232316
- LOX6: involved in, IEP PMID:17922288
- EREB46: involved in, IEP PMID:35696901
- SODA.3 (Superoxide dismutase [Mn] 3.4, mitochondrial): involved in, IEP PMID:12232316
- LOX10: involved in, IEP PMID:17005920; involved in, TAS PMID:17922288
- PR10.1: involved in, IEP PMID:19682768
- SODA.1 (Superoxide dismutase [Mn] 3.2, mitochondrial): involved in, IEP PMID:12232316
- LOC103634525: involved in, IEP PMID:19682768

response to absence of light (biological process, GO:0009646)
- LOC100192117: involved in, IEP PMID:19682768
- PR10.1: involved in, IEP PMID:19682768
- LOC103634525: involved in, IEP PMID:19682768

response to ammonium ion (biological process, GO:0060359)
- Q9ZQW0: involved in, IEP PMID:10608665
- ZmRR2: involved in, IEP PMID:10608665
- PEP1: involved in, TAS PMID:9628026

response to anoxia (biological process, GO:0034059)
- GAPC2: NOT involved in, IEP PMID:2535522; NOT involved in, IDA PMID:9037163
- gpc4: involved in, IDA PMID:9037163
- GAPC1: NOT involved in, TAS PMID:9037163
- O81482: NOT involved in, IDA PMID:10417723
- GAPC3: involved in, IEP PMID:2535522; involved in, IEP PMID:9037163
- eIF4E1: involved in, IDA PMID:10417723
- RPP3A: involved in, IDA PMID:9276949
- P08440: involved in, IDA PMID:1664617
- RP-P0: involved in, IDA PMID:9276949
- LOC542363: involved in, TAS PMID:9037163
- SH-1 (Sucrose synthase 1): involved in, IEP PMID:2535522; involved in, TAS PMID:9037163

response to auxin (biological process, GO:0009733)
- CAT1: involved in, IEP PMID:11903976; involved in, TAS PMID:17314079
- LOC100192117: involved in, IEP PMID:19682768
- CAT2: involved in, IEP PMID:11903976
- CAT3: involved in, IEP PMID:11903976
- PR10.1: involved in, IEP PMID:19682768
- LOC103634525: involved in, IEP PMID:19682768

response to bacterium (biological process, GO:0009617)
- LOC100192117: involved in, IEP PMID:19682768
- PR10.1: involved in, IEP PMID:19682768
- LOC103634525: involved in, IEP PMID:19682768

response to cadmium ion (biological process, GO:0046686)
- paa (Proteasome subunit alpha type): involved in, IMP PMID:12137958

response to cobalt ion (biological process, GO:0032025)
- paa: involved in, IMP PMID:12137958

response to cold (biological process, GO:0009409)
- gpc4: NOT involved in, IEP PMID:9037163
- LOC100192117: involved in, IEP PMID:19682768
- GAPC3: NOT involved in, IEP PMID:9037163
- LOX11: NOT involved in, IEP PMID:17005920
- LOX10: involved in, IEP PMID:17005920; involved in, TAS PMID:17922288

response to copper ion (biological process, GO:0046688)
- LOC100192117: involved in, IEP PMID:19682768
- paa: NOT involved in, IMP PMID:12137958
- PR10.1: involved in, IEP PMID:19682768
- LOC103634525: involved in, IEP PMID:19682768

response to cycloheximide (biological process, GO:0046898)
- PAL1: involved in, IDA PMID:16658200

response to cytokinin (biological process, GO:0009735)
- ZmRR8: involved in, IEP PMID:12856940
- Q9ZQW0: involved in, IEP PMID:12856940; involved in, IEP PMID:9628026; involved in, IEP PMID:15064375
- ZmRR4: involved in, IEP PMID:12856940; involved in, TAS PMID:15064375
- ZmHK3a: involved in, IDA PMID:15064375
- ZmHK1: involved in, IDA PMID:15064375
- LOC100192117: involved in, IEP PMID:19682768
- ZmRR7 (Two-component response regulator ORR2): involved in, IEP PMID:12856940; involved in, TAS PMID:15064375
- ZmRR2: involved in, IEP PMID:12856940; involved in, IEP PMID:10608665; involved in, TAS PMID:15064375
- ZmRR9: involved in, IEP PMID:12856940
- ZmRR5 (Two-component response regulator ORR4): involved in, IEP PMID:12856940
- ZmRR3 (Response regulatory domain-containing protein): NOT involved in, IEP PMID:12856940
- ZmHK2: involved in, IDA PMID:15064375
- ZmRR6 (Response regulatory domain-containing protein): involved in, IEP PMID:12856940
- ZmRR10: involved in, IEP PMID:12856940
- PR10.1: involved in, IEP PMID:19682768
- PEP1: involved in, TAS PMID:9628026
- LOC103634525: involved in, IEP PMID:19682768

response to endoplasmic reticulum stress (biological process, GO:0034976)
- PDIL5-1: involved in, IEP PMID:15684019

response to ethylene (biological process, GO:0009723)
- eIF4E1: involved in, IEP PMID:23474695
- LOX11: NOT involved in, IEP PMID:17005920
- LOX6: involved in, IEP PMID:17922288
- LOX10: involved in, IEP PMID:17005920
- TPS1: involved in, IEP PMID:26620527

response to fungus (biological process, GO:0009620)
- LOC100192117: involved in, IEP PMID:18944208; involved in, IEP PMID:19682768
- TPS7: involved in, IEP PMID:27421723
- Q9AXG8: involved in, TAS PMID:17005920; involved in, TAS PMID:17922288
- LOX11: NOT involved in, IEP PMID:17005920
- LOX6: involved in, IEP PMID:17922288
- LOX10: involved in, IEP PMID:17005920; involved in, TAS PMID:17922288
- PR10.1: involved in, IEP PMID:19682768
- LOC103634525: involved in, IEP PMID:19682768
